Organism: Homo sapiens
Source: Harmonizome dataset DepMap CRISPR Gene Dependency
Set type: cell line
Association: gene-cell line associations by sensitivity of cell line to gene knockdown
Measurement: relative cell proliferation

Genes (976):
PCDHB8, ZFR2, POLDIP3, CAVIN3, ZUP1, CALHM4, SNX9, PPP4R1, ADAMTS1, TBC1D19, SERINC1, FCHSD1, MTFR1L, LGALS2, NAT9, HCAR2, NBL1, STIMATE, TXNL1, PYCR1, MAN1A1, RELL1, RMC1, UQCC4, CYP11B1,
LRRFIP2, NECAP2, TDRD7, ESPN, LUZP1, BCL2L14, REN, HBP1, PRXL2C, VGLL2, ARID4A, ADRA1B, TAB2, AP3S2, SMIM22, EDN2, RFX6, ZNF521, MIF4GD, KCNMA1, OR2M5, MAP6D1, PVRIG, ZNF483, SUCO,
MOB3C, DIAPH1, CHD1L, GLIS2, TMEM107, IDH2, MANSC1, DCDC2B, FZD8, USP14, TDRD12, TMEM82, CABLES1, ALKBH4, NWD2, LRRC45, BTBD6, ENDOV, JMJD8, TMEM250, STH, NAA16, NAGPA, CACFD1, THEM6,
CHP1, AGTRAP, RABAC1, ZBED2, TMCO4, TIGD5, GALK1, GOPC, ARSH, HMGN3, TNFRSF13C, CALHM5, PTGIS, TMCC1, HSPG2, HIF3A, GUCD1, TRAPPC14, SPSB2, TCFL5, MYL6, CCL26, TYSND1, CAMK2N1, HMOX2,
USP19, C1orf52, BAIAP3, SLC60A1, TSPYL4, GALNT4, DAG1, AMIGO2, TMEM115, SMTN, GAS1, TCF4, IBTK, TRIM65, TM4SF4, CCN1, MTFP1, OPN4, SEC14L5, TMEM39B, ELAC1, TMEM18, CLRN2, SPMIP6, SPACDR,
TCEA3, APOL3, CCRL2, IGFLR1, DCBLD1, TSLIG3C, ATP5IF1, DNASE2, NIPSNAP1, SLC35F1, MACROD1, FXYD1, CCDC28B, SELENOM, PHLDA2, TMEM147, WHR1, CHST9, ACAN, ANKRD39, LMTK3, SEPTIN9, EPS15L1, FBXO2, BMP1,
APEH, CDKN1B, LMTK1, ATXN7L1, LCN6, C8G, CXCL17, OGG1, IFT38, DNAAF2, TRMT61B, MAP3K7, PPP2R3A, FAM76A, C1QB, CEP85L, SPINDOC, CLPTM1L, DYM, CDR2L, KRABD2, C10orf90, FABP7, ORAI3, BLOC1S3,
RHD, IGSF21, GAST, CELA3A, FBXO4, HMHB1, RNF214, OR10J1, RNF7, CDKN1A, VPS13C, KDELR1, FAM131C, SERINC2, C2CD4B, ANXA10, MAP10, CLK3, NEIL3, TIMP2, ARL4C, AEN, SPATA24, C1orf74, LRRC75B,
UBE2QL1, TMEM202, ZNF621, TMED4, COQ8A, KPNA4, HIP1R, SERP1, ZNF419, ALDH2, CCL4, GNAT1, ZNF263, PITHD1, DXO, SLC25A15, SPATA19, S1PR3, MYH15, MYO5B, KIAA1614, CORO7, TXNDC12, STX12, PRELID3A,
CCL1, FAABTP, CLMP, LY6E, C18orf54, OR4C13, OR2M2, PKIG, RRAGD, HSD11B1L, VEGFA, LGI2, CPEB3, IMPACT, RHBDD1, SFN, KRTAP20-2, RAB11B, BBS1, GIGYF1, DCHS1, SGPP2, CHST2, CYBC1, APOLD1,
GRIN1, KLHL24, TARBP2, RILPL1, PPP4R4, KHDC3L, ADPGK, CASTOR1, DFFA, OR4K17, SRSF4, ADGRG5, SPATA21, POLM, CHRFAM7A, ITM2C, C8orf33, REG4, KCNQ4, FOXL2, KRTAP4-6, BTG1, PCCB, OR2G6, XRCC1,
ZNF112, SLC36A2, TIAL1, PLB1, CPSF7, GPR149, RNF19B, DNAAF19, ANAPC16, PILRA, FSD2, GON7, FDXACB1, TAPT1, RHBDD2, PGAM4, IQCF5, ASF1B, SH3GLB2, RAB8A, ARHGAP12, OR1C1, KHK, SMPDL3B, CD300LG,
HOXB3, SCFD2, PTX3, ZG16B, SIGMAR1, TLR9, NME1, KYAT1, BDH2, C16orf89, MEIOB, CCDC71, TOP1MT, SRSF5, GRIK5, KLHL30, NUP42, CCN3, GPR142, ABCB6, UBR3, GSDMB, SLC1A5, BEGAIN, SLC22A7,
PHACTR4, ITPKC, SLC12A6, ZNF560, TWF2, UBE2O, PACSIN1, OAS2, TOR1AIP1, TSPAN1, HOMEZ, SOWAHD, FUCA1, SLC25A34, ADPRS, PGRMC1, IQCF1, LRGUK, ASB6, RABL2B, WDR83OS, PRR7, KRTAP3-1, TCTA, APRT,
TIGD6, EYA3, CD38, SLC26A5, SEMA3C, CD302, PAQR4, LYLDT1, G6PC3, MRI1, TRIM14, TRNP1, WRAP53, FBXO46, ARLN, RNF135, CENPX, CCDC71L, ASAP3, S100A14, TLX3, FBXL22, INKA1, PAQR7, DHRS4L2,
TNFRSF12A, VSIG2, C1QL3, TESPA1, SLAIN2, SNX19, STX1A, RNF31, IER5L, KRTAP6-1, CXCL12, USP33, GPRC5C, IGFBP3, DNAJB9, IFNLR1, TAF4B, ZBTB8B, OR51D1, HNRNPR, CLDN9, LCORL, TROAP, STPG1, CTXN1,
NIPSNAP3B, RFX4, CLIP1, RNF166, ERICH4, GOLGA4, COL20A1, DHRS7, KLLN, CCN5, PLAA, SMIM7, HGH1, TEDDM1, NECAP1, SHARPIN, ANKRD54, TMPPE, TSPAN7, SLC33A1, PGLYRP1, TM7SF2, BLID, CDCA3, AKAP14,
FJX1, RNF14, FAXC, NEO1, TMEM31, SLC22A5, BEND7, LCN8, OR2L13, SLC9A6, ANKFY1, PLSCR4, IRGM, NENF, CREB3L4, GPC2, TMEM185B, TLR6, ZNF747, TMEM38A, SESN2, NFATC2IP, FBXO27, SOS2, C22orf15,
WIF1, CD164, TMEM254, CDC50A, TMEM229B, ADCY7, BMP7, CCDC169, SOCS4, SLC35E1, CBLN1, TRIM9, DLGAP5, SPARCL1, KLHDC9, KCNQ2, SMIM3, MATN1, GUSB, C14orf93, TEKT1, PARP6, FEM1B, MCIDAS, RHPN1,
LARP6, LIX1L, NRG2, ZNF22, AKR7A2, PSG5, DKK1, MNT, APOM, IFT22, BPHL, ZNF70, ENTR1, SCARF1, SYNGR2, XPNPEP1, DCAF11, SETD9, TARBP1, C17orf75, ERP29, ZNF30, KRTAP4-9, CHPF, PLEKHH1,
UBE2A, VAT1, SGTA, TRPC5, C8orf58, FZD1, ZNF696, NXNL2, SGO2, H3C7, TACR2, SNX33, SCARF2, DZIP1L, GPATCH11, RASAL3, WDR6, PRAMEF2, AKT1, RSPH3, BAIAP2, MAPK8IP3, GSTA2, KRTCAP2, LCN12,
TMEM222, MEGF11, GSTP1, PLEC, GNB2, CNTFR, CRHR2, GRIK2, TASOR2, PCNX2, HS1BP3, ASF1A, PLEKHM2, HRCT1, ARMCX4, SLC2A6, EEF1AKMT4, RAB33B, SMIM8, GSAP, CCDC160, IFI6, SLC25A10, GOLGA5, ACSBG2,
NCCRP1, LECT2, SPG7, CNIH4, SLC29A3, SLC5A6, MEA1, MSRB1, ZNF445, EFNA2, DNER, LDLRAD4, TIMP3, GLYR1, EIF4G3, CDK18, FZD9, LRRC8E, HYAL3, TESK1, TAS1R2, ABCG8, MRM1, QTRT1, NT5DC1,
WRNIP1, OR8B3, CST11, RNASEH2C, MOGAT3, TFDP2, MMAA, CACNB4, KHDC4, TPM1, SLC6A20, NMB, NTS, TRMO, LILRB3, PRSS35, TRIM26, IFIT1B, PTAFR, RHOT1, TMEM170A, FAM177A1, C1orf216, CHST14, AGRP,
SEL1L3, RPS6KA4, STRN4, PRPSAP2, PNKD, PLEKHA5, C1orf35, HOXA13, ARMC10, FUNDC1, GLI4, TPRG1L, NECTIN2, NOX5, NINJ1, SDR16C5, FCRLA, CLK4, LZIC, TOM1, CCER1, KIRREL3, EXT1, RGS16, PLK5,
SERF2, GPSM3, PLCD4, OR52J3, TTC21A, H1-10, RNLS, PPP1R3E, COMMD5, PHETA1, LRFN3, NMRAL1, C2orf72, AARD, NT5M, GJB3, NMNAT2, ZBTB9, PRDX2, KPNA2, SHFL, CUTA, DLX1, LMNA, C16orf96,
GORAB, GZMM, TPGS1, MAP7D1, EXO1, MTHFR, RAPGEF6, DPY19L1, LY6G5C, PRAF2, MANF, NKX2-5, EXOG, LINGO3, KLHL22, LGALS3BP, PIERCE1, MCHR2, OR56A1, LIPN, GPR3, KRT24, FBXO6, TRIB2, RAB37,
TPPP3, PRKACA, CDK5R1, PAFAH1B3, NDP, ACTA1, TIMD4, ZCWPW1, CACNA1C, C3orf38, ANGPTL6, SRRM2, OR11A1, REEP2, ARL8A, DHRS1, OR2G2, XTBD1, CEACAM16, H2AZ2, USF2, TEX11, TXNDC17, PNPO, KCTD5,
CTNNBIP1, HM13, ADGRE2, TPSAB1, ABHD11, ADH7, PSENEN, MTURN, TMEM128, C19orf25, ARSJ, RRAD, ZIC1, BST1, SYCE2, PCP4L1, NAP1L5, TNFSF9, RILP, GJD3, VAMP1, GAS2L1, TCTN1, SLC22A23, TJAP1,
P2RY14, RNF215, TYW2, OVCA2, HOXA7, DCAF16, LRRC10B, NELL1, MAP3K7CL, NPTX1, MINDY2, RCHY1, CAMP, SEPTIN12, ZFX, GPR137C, TPST1, MMP11, INPP4A, SEZ6, SCG3, PRMT2, PPIB, SDHAF1, NUDCD2,
PAPSS1, PYGL, UBE3D, CBX8, TSPYL1, LRRC73, OR2B3, SSTR2, RPS6KA5, SUN2, PCP2, ACP4, LYPD2, PNRC1, POM121, GOT1L1, GPATCH3, TMEM54, ZNF213, OPRL1, OR5H15, WDTC1, LCNL1, TMCC3, ZNF655,
CLCN6, SCNN1B, UBA7, DNAJC16, RNF181, GDE1, ALKBH7, DLK2, SCRN2, DAND5, GRXCR1, CALML6, CCDC43, ESPNL, TMEM276, SIK2, NUDT16L1, XKR9, OR5H6, ARSL, AK3, PARP1, RSPH6A, C19orf44, SELENOH,
FUT2, RNF151, DAAM1, TAC4, NSUN5, CFAP221, RPGRIP1, CLPTM1, ZFP36, GSX2, TTLL11, NDUFA7, TSSK3, OTUD3, ASPG, LGI3, B3GNT8, UQCR11, ARHGAP8, OCSTAMP, ST14, SLN, BTBD2, AUH, P2RX4,
METTL26, SLC25A33, ZMYM6, CCDC90B, BOD1L1, KCND1, DHX32, VMO1, TBX3, ZNF672, OR7G3, SYNPO2, PROCA1, OR9Q2, KLHDC2, PRMT8, TMPRSS4, ST6GALNAC2, CYP4A22, RRP36, LILRA2, CYB561D2, OR1L6, CDH24, CYTH2,
BLOC1S6, FZR1, ZSCAN32, PSMD9, IGFBP1, ZFPM1, RNPEP, PCMTD2, RBPJL, MAP3K11, TMEM204, H4C1, LEMD1, HRK, POLH, CCR5, MSMB, ETV7, CFAP77, AUNIP, CH25H, OR8K1, RSAD1, PVR, CFB,
DHRS4, OR5D16, MYDGF, PTPRF, EPM2AIP1, RFC1, ZNF146, ZKSCAN7, CXCL11, HPS3, RAB11A, PRSS27, CDC25A, PRCC, SCNM1, RBM38, LIG1, EIF2AK2, RYR1, DMKN, RBM6, RMI2, VPS4A, OR8B8, OR4K2,
LCP1, KRTAP19-5, RECQL5, OR51L1, TRAF2, SRRM5, TNNI1, DDR2, TOR2A, NFKBIE, NCOA4, NAA80, ZNF397, GDAP1L1, ABHD14B, CITED4, ADAMTSL2, RNASEH2A, MYL10, SOX9, ADGRF3, NTRK2, ZBTB3, PTAR1, NCMAP,
CCDC9, CDH2, IFT20, PFKFB2, CD3D, ANKRD30A, PI4K2B, CCDC142, KIRREL2, SDF2, HCAR3, C8orf76, PARK7, FBF1, ZNF585B, CIROZ, METTL23, NUDT6, KISS1R, CATSPERQ, TOR4A, LYSMD4, ODF1, PI4K2A, DGKH,
KIAA1549L, SLC38A4, ALDH4A1, CCDC32, PXDC1, IREB2, SLC35D3, CISD1, STC1, SLC27A3, GRM5, DPH7, CHST10, NXPE3, VSTM2B, TRH, PPP1R21, ZCCHC17, CLIP2, ASB16, LOXHD1, THAP10, KPNA5, DENND5B, SRPX,
FBXL6

Gene list: HCC1395
Link: https://depmap.org/portal/cell_line/ACH-000699
